Signature: Breast_Hernandez09_81genes
Species: Homo sapiens
Database: GeneSigDB
Description: Additional file 2 Genes significantly regulated by radiotherapy in Humanlymphocytes.
Tissue: Breast
Study organism: Human
Platform: Custom Oligo Array
Source paper: PMID 19497124, TableS21

Genes (65):
- CD83 (CD83 molecule)
- RP11-1286E23.2
- MYO10 (myosin X)
- HLA-DRA (major histocompatibility complex, class II, DR alpha)
- CTSD (cathepsin D)
- FOS (Fos proto-oncogene, AP-1 transcription factor subunit)
- PCNA (proliferating cell nuclear antigen)
- DDB2 (damage specific DNA binding protein 2)
- MPEG1 (macrophage expressed 1)
- CX3CR1 (C-X3-C motif chemokine receptor 1)
- MS4A1 (membrane spanning 4-domains A1)
- ISCU (iron-sulfur cluster assembly enzyme)
- ISG20 (interferon stimulated exonuclease gene 20)
- MYBBP1A (MYB binding protein 1a)
- UBC (ubiquitin C)
- IGF2 (insulin like growth factor 2)
- PLK2 (polo like kinase 2)
- PLK3 (polo like kinase 3)
- TNFAIP3 (TNF alpha induced protein 3)
- RXRA (retinoid X receptor alpha)
- WDR12 (WD repeat domain 12)
- MDM2 (MDM2 proto-oncogene)
- IER5 (immediate early response 5)
- TSPAN33 (tetraspanin 33)
- IGFBP4 (insulin like growth factor binding protein 4)
- CEBPD (CCAAT enhancer binding protein delta)
- RPS27L (ribosomal protein S27 like)
- GINS4 (GINS complex subunit 4)
- TMEM164 (transmembrane protein 164)
- TMPO (thymopoietin)
- HES1 (hes family bHLH transcription factor 1)
- TCF4 (transcription factor 4)
- CDC42 (cell division cycle 42)
- ERLIN2 (ER lipid raft associated 2)
- ANKRA2 (ankyrin repeat family A member 2)
- CDC50A (cell division cycle 50 P4-ATPase accessory subunit A)
- RNF24 (ring finger protein 24)
- CCL3L3 (C-C motif chemokine ligand 3 like 3)
- HLA-DRB3 (major histocompatibility complex, class II, DR beta 3)
- CCND3 (cyclin D3)
- CXCR3 (C-X-C motif chemokine receptor 3)
- EMILIN2 (elastin microfibril interfacer 2)
- USF2 (upstream transcription factor 2, c-fos interacting)
- EFHD2 (EF-hand domain family member D2)
- IGKC (immunoglobulin kappa constant)
- XPC (XPC complex subunit, DNA damage recognition and repair factor)
- FABP6 (fatty acid binding protein 6)
- PTP4A1 (protein tyrosine phosphatase 4A1)
- CDK2 (cyclin dependent kinase 2)
- CD8A (CD8 subunit alpha)
- ITGAX (integrin subunit alpha X)
- CDKN1A (cyclin dependent kinase inhibitor 1A)
- AC068353.1
- CTSS (cathepsin S)
- CCL2 (C-C motif chemokine ligand 2)
- COQ8A (coenzyme Q8A)
- APOBEC3C (apolipoprotein B mRNA editing enzyme catalytic subunit 3C)
- CCR7 (C-C motif chemokine receptor 7)
- PTPN7 (protein tyrosine phosphatase non-receptor type 7)
- ZFAS1 (ZNFX1 antisense RNA 1)
- TRIAP1 (TP53 regulated inhibitor of apoptosis 1)
- HSP90AB1 (heat shock protein 90 alpha family class B member 1)
- MUM1
- RBM14 (RNA binding motif protein 14)
- PLAC8 (placenta associated 8)
